Cratylia mollis: curated Gene Ontology annotations
Source: UniProt-GOA
Evidence codes: IDA direct assay

D-glucose binding (molecular function, GO:0005536)
- P83721 (Mannose/glucose-specific lectin Cramoll): enables, IDA PMID:8579345

D-mannose binding (molecular function, GO:0005537)
- P83721: enables, IDA PMID:8579345
